Organism: Homo sapiens
Source: DisGeNET, all sources
Class: Congenital Abnormality

Score 0.3 or more (29):
- VANGL2 (VANGL planar cell polarity protein 2)
- VANGL1 (VANGL planar cell polarity protein 1)
- NAT2 (N-acetyltransferase 2)
- BHMT (betaine--homocysteine S-methyltransferase)
- CSF2 (colony stimulating factor 2)
- CYP1A2 (cytochrome P450 family 1 subfamily A member 2)
- FOLR1 (folate receptor alpha)
- FOLR2 (folate receptor beta)
- GLI3 (GLI family zinc finger 3)
- IFNG (interferon gamma)
- INS (insulin)
- MTHFD1 (methylenetetrahydrofolate dehydrogenase, cyclohydrolase and formyltetrahydrofolate synthetase 1)
- MTHFR (methylenetetrahydrofolate reductase)
- NPY1R (neuropeptide Y receptor Y1)
- PAX3 (paired box 3)
- PRSS8 (serine protease 8)
- PYY (peptide YY)
- RRM1 (ribonucleotide reductase catalytic subunit M1)
- CCL2 (C-C motif chemokine ligand 2)
- SKI (SKI proto-oncogene)
- TBXT (T-box transcription factor T)
- ZIC2 (Zic family zinc finger 2)
- SPINT2 (serine peptidase inhibitor, Kunitz type 2)
- CECR2 (CECR2 histone acetyl-lysine reader)
- DACT1 (dishevelled binding antagonist of beta catenin 1)
- GHRL (ghrelin and obestatin prepropeptide)
- GRHL3 (grainyhead like transcription factor 3)
- FUZ (fuzzy planar cell polarity protein)
- ZIC5 (Zic family zinc finger 5)

Score below 0.1, mostly text-mined (9):
BMP1 PRCP CELSR1 SCRIB PGPEP1 DVL1 DVL2 PTK7 SEC24B

Disease: Craniorachischisis
UMLS: C0152426
